histone H2A acetyltransferase activity (GO:0043998)
Mus musculus, miEAA, GO Annotations indirect mature

microRNAs (11):
- mmu-miR-149-5p
- mmu-miR-466l-3p
- mmu-miR-467b-5p
- mmu-let-7b-5p
- mmu-miR-467h
- mmu-miR-467e-5p
- mmu-miR-24-3p
- mmu-miR-340-5p
- mmu-miR-539-3p
- mmu-miR-297a-5p
- mmu-miR-381-3p
